Gene set: PMC4636226-pone.0141171.s004.xls-Genes Down mRNA-Unnamed 17
Species: Homo sapiens
Database: Enrichr library Rummagene signatures
Study: PMC4636226
Set type: gene sets mined from supplementary tables of open-access papers
Resource: https://rummagene.com/

Labelled down (336):
AAR2, ABCG1, ABHD17B, ADNP2, ADPRS, AKAP8, ALG13, AP1G1, ARID5A, ARIH1, ARRDC2, ASNSD1, ATG16L1, ATP2B1, ATXN1, ATXN1L, ATXN7, B4GALT1, BACH2, BBX, BCAS2, BCL3, BCL9L, BMAL1, BNIP3L,
BRD1, BRWD1, BTG2, CAMK2D, CBX4, CCNH, CCNT1, CCR4, CCR7, CD28, CD5, CD83, CDK12, CDK16, CDK17, CDKN1A, CDKN1B, CDR2, CEBPZ, CEMIP2, CGRRF1, CHD1, CIRSR, CKAP4, CLP1,
CMC1, CNOT6L, COQ10B, CREBBP, CREBRF, CREM, CRNKL1, CRY2, CRYBG1, CSGALNACT2, CSNK1D, CSRNP1, CTDSPL2, CUL2, CUL5, CXCR3, DBF4, DCTN4, DCTN6, DDIT3, DDX3X, DDX47, DDX6, DHRS3, DHX40,
DHX8, DIS3, DNAJB1, DNAJB6, DNTTIP2, DUSP11, DUSP2, DYNLT1, EIF1B, EIF2AK3, EIF5, ELF1, ETF1, EZR, FAM177A1, FASN, FASTKD5, FBXL3, FBXO3, FBXO33, FBXO34, FCER1A, FOSL2, FOXP1, FRAT1,
FTH1, FURIN, G3BP2, GABARAPL1, GABARAPL3, GADD45A, GADD45B, GCC1, GMEB2, GOLT1B, GOSR1, GPCPD1, GPR132, GPR18, GPR183, GSPT1, GTF2B, HBA1, HBA2, HBP1, HIF1A, HIP1R, HLA-DQB1, HLA-DQB2, HSPA13,
HSPA9, IFNGR1, IKZF5, ING3, IP6K1, IREB2, IRF2BP2, IRS2, ISCA1, JADE1, JMJD1C, JMJD6, JOSD1, JUND, KANSL2, KAT6A, KBTBD2, KCNQ1, KDM2A, KDM3A, KDM6A, KDM6B, KLF16, KLF3, KLHL24,
KLHL28, KMT2E, KRR1, LAMTOR3, LEPROTL1, LITAF, LRIG1, LRRC8C, LYPD3, MAFK, MAML2, MAP3K8, MAPK1IP1L, MBIP, MED13L, MED30, MEF2D, MEPCE, METRNL, MGAT5, MIDN, MOAP1, MOB4, MRM3, MSL2,
MTERF4, MTFP1, MTMR6, MUL1, MXI1, NAMPT, NCOA3, NECAP1, NFE2L2, NGDN, NINJ1, NR1D1, NR3C1, NR4A1, NR4A2, NRBF2, NSMCE3, NUP153, NUP54, OSER1, P2RY10, PAFAH1B2, PAG1, PASK, PDCD4,
PDE4B, PDE4D, PDP1, PELI1, PER1, PFKFB3, PGRMC2, PHF12, PHF3, PIK3CA, PIK3R1, PIM3, PIP4P1, PJA2, PLEKHA2, PLK3, PNPLA8, PPP1CB, PPP1R16B, PPP2CA, PPP3R1, PRDM2, PRP4K, PSMD12, PTGER4,
PTP4A1, RAB11FIP4, RAB21, RAB30, RAB8B, RB1CC1, RBBP6, RBM12, RBM38, RC3H2, RCL1, RELA, RGCC, RGS1, RGS2, RNF125, RNF4, RNF6, RNMT, RORA, RPS26, RPS26P11, S1PR1, SAMSN1, SAR1A,
SBDS, SC5D, SCAF8, SDCBP, SDE2, SEC14L2, SEC62, SECISBP2L, SELENOK, SERINC1, SERINC5, SESN3, SETD1B, SFXN1, SGTB, SIAH2, SIK1, SINHCAF, SIRT1, SLA, SLC2A14, SLC2A3, SLC38A2, SLC5A6, SLC7A5,
SMAD4, SMAD7, SNN, SNRK, SP3, SPTBN1, SPTY2D1, SYAP1, TAMALIN, TBC1D15, TCP11L2, TENT5C, TFIP11, TGFBR2, TGFBR3, TGIF1, TGIF2, THRA, THUMPD1, TIMM10B, TIPARP, TMED7, TMED7-TICAM2, TMEM245, TNFAIP3,
TNIK, TOE1, TOR1AIP1, TP53BP2, TRAF1, TRMO, TRMT10C, TSHZ1, UBE2B, USP3, USP36, UVRAG, VIRMA, VPS37B, WDR20, WDR33, WDR43, WDR48, WDR74, WTAP, YPEL5, YTHDF3, YWHAG, ZBTB10, ZBTB18,
ZBTB7A, ZC3H12A, ZC3H12D, ZFP36, ZNF274, ZNF317, ZNF362, ZNF394, ZNF395, ZSCAN18, ZSCAN25
